# ZKSCAN1 (zinc finger with KRAB and SCAN domains 1)

Organism: Homo sapiens
Source: ChEA3 tissue library, innate immunity
Content: genes co-expressed with the factor in samples of this tissue

Co-expressed genes (300):
NSD3, BOD1L1, NF1, ATRX, CEP97, CLASP1, ZNF292, SMARCC2, CHD7, CBX5, TOP2B, SETD5, PRRC2B, ZC3H13, DHX40, ABI2, PTPN11, MSI2, WDR27, TTC3, AFDN, PHF14, MYEF2, KAT6B, PCYT1B,
ZNF608, PPP1R9A, MAGI3, NUDT3, SPTBN1, MARCHF6, FZD3, ADGRL3, TRIM2, BICD1, FNBP1L, ERBB4, MPDZ, ADAM22, CASC3, MSL1, RFX3, KIF1B, NUCKS1, LRRC4C, CEP290, ZFYVE9, ZFHX4, SCRN1, FIGN,
TNKS, NAP1L1, APP, ATP2B4, DACH1, NONO, TP53BP1, ARL10, ST8SIA1, PGAP1, WNK3, SACS, RUFY3, VGLL3, DYNC1H1, KIF3A, RCN2, ARK2C, GOLGA6L9, ROBO1, LRP2, ZIC3, CRACD, GSK3B, RSF1,
GAB1, NOS1AP, DENND5B, SOCS7, NBEA, ADGRA3, OGA, HACE1, FER, MAP2, KIF21A, KIAA1958, GRIA3, TMEM47, ZEB1, KATNAL1, MAP1B, STOX2, CLCN3, KCTD3, KIAA1549, MYH10, EGLN1, ANKRD50, ARHGEF9,
TENM3, MBOAT2, MAGI1, SOX9, ASXL3, DCC, SDK1, ZNF354C, RSBN1, CECR2, ADGRL2, FAT3, AP2B1, MAP6, PARD3B, CLVS2, NTRK2, QKI, PSIP1, COL4A5, SOX4, THSD7A, PNMA2, ZNF532, NR2F2,
SCN3A, TMEFF1, ADGRB3, RP3-403A15.5, WNT3, FBXO11, PTPRG, RFTN2, ENAH, GOLGA2P10, ZC3H6, TPR, LIX1L, POU3F4, MCC, CSRNP3, CTNND2, AKT3, PFN2, PCDHB2, LIFR, DZIP1, MID1, CBX1, CCDC102B,
ARHGAP35, GRIA4, FLRT3, SGCB, KIAA1549L, SMC3, RELN, PAX3, PDE3A, AKAP6, RBFOX2, SOX11, TMEM178B, USP22, DDX6, SEPTIN11, ZNF711, ANK2, NINL, CNTN4, MTCL1, MATR3, TMTC2, PEG3, CAMK4,
HLTF, ZIC5, PIP4K2B, LRRC7, MAPK10, DYNC2H1, LRP6, PREX2, PYGO1, EFNB2, PRKCI, ZBTB18, CASD1, POU3F2, DYNC1LI2, NFIA, MIB1, PTPN21, RUNX1T1, DCX, KALRN, SCAMP1, EML5, ZNF606, VANGL2,
STK39, HMGN1, ZNF536, GPM6B, TENM1, CACNA2D1, KIF5C, RP11-382A20.3, PCLO, GLI3, CLASP2, DLG5, SEPTIN7, COL11A1, NEO1, EPB41L4B, MTX3, CDH2, TCAF1, TOX3, PLCH1, ROBO2, EIF4G3, ADCY1, FOXP2,
TMTC4, PPFIA2, DDAH1, KCNQ3, CXXC4, ARHGAP21, NCKAP1, WASF3, TJP1, PCDHA6, SLC25A36, PCNX4, ZIC1, SEMA6A, ELAVL2, CXADR, RPRD1A, ATP9A, DBN1, PCDHB10, JAM2, SEC63, KLF7, PAK3, SLC35F1,
DCLK1, MEGF10, PPP1R3C, CASTOR3P, KLHL23, IGFBPL1, LRCH2, PTPRZ1, CASK, CMTM4, AFAP1, NOVA2, PCDH7, MMP16, PLCB1, THBS4, WNT7A, GPRASP1, ENOX1, YES1, IRS1, DENND2A, PABPC5, LRRN3, DPP10,
NMNAT2, PTPN13, KDM5B, LIMCH1, PCDHGB7, ELMOD1, PDE1C, AUTS2, UBN2, CRB2, ABAT, PTPRD, PDZRN3, NCKAP5, KIF5A, CADPS, IFT81, TMOD2, FIBIN, CNTN2, ARFGEF3, FAT1, KAZN, CHL1, FRRS1L
